# Complement deficiency disease

Organism: Homo sapiens
Source: DisGeNET, curated associations
Class: Disease or Syndrome

Associated genes (33):
- C7 (complement C7): score 0.42; GENOMICS_ENGLAND; 1 papers
- C4A (complement C4A (Chido/Rodgers blood group)): score 0.40; GENOMICS_ENGLAND; 1 papers
- C5 (complement C5): score 0.40; GENOMICS_ENGLAND; 1 papers
- C6 (complement C6): score 0.40; GENOMICS_ENGLAND; 1 papers
- CFD (complement factor D): score 0.40; GENOMICS_ENGLAND; 1 papers
- MASP2 (MBL associated serine protease 2): score 0.40; GENOMICS_ENGLAND; 1 papers
- C2 (complement C2): score 0.33; GENOMICS_ENGLAND; 1 papers
- SERPING1 (serpin family G member 1): score 0.32; GENOMICS_ENGLAND; 1 papers
- C9 (complement C9): score 0.31; GENOMICS_ENGLAND; 1 papers
- CFI (complement factor I): score 0.31; GENOMICS_ENGLAND; 1 papers
- CFB (complement factor B): score 0.30; GENOMICS_ENGLAND; 1 papers
- C1QA (complement C1q A chain): score 0.30; GENOMICS_ENGLAND; 1 papers
- C1QB (complement C1q B chain): score 0.30; GENOMICS_ENGLAND; 1 papers
- C1QC (complement C1q C chain): score 0.30; GENOMICS_ENGLAND; 1 papers
- C1R (complement C1r): score 0.30; GENOMICS_ENGLAND; 1 papers
- C1S (complement C1s): score 0.30; GENOMICS_ENGLAND; 1 papers
- C3 (complement C3): score 0.30; GENOMICS_ENGLAND; 1 papers
- C4B (complement C4B (Chido/Rodgers blood group)): score 0.30; GENOMICS_ENGLAND; 1 papers
- C8A (complement C8 alpha chain): score 0.30; GENOMICS_ENGLAND; 1 papers
- C8B (complement C8 beta chain): score 0.30; GENOMICS_ENGLAND; 1 papers
- C8G (complement C8 gamma chain): score 0.30; GENOMICS_ENGLAND; 0 papers
- CD59 (CD59 molecule (CD59 blood group)): score 0.30; GENOMICS_ENGLAND; 1 papers
- CD55 (CD55 molecule (Cromer blood group)): score 0.30; GENOMICS_ENGLAND; 1 papers
- CFH (complement factor H): score 0.30; GENOMICS_ENGLAND; 1 papers
- CFHR1 (complement factor H related 1): score 0.30; GENOMICS_ENGLAND; 0 papers
- CFHR2 (complement factor H related 2): score 0.30; GENOMICS_ENGLAND; 0 papers
- CD46 (CD46 molecule): score 0.30; GENOMICS_ENGLAND; 1 papers
- CFP (complement factor properdin): score 0.30; GENOMICS_ENGLAND; 1 papers
- THBD (thrombomodulin): score 0.30; GENOMICS_ENGLAND; 0 papers
- FCN3 (ficolin 3): score 0.30; GENOMICS_ENGLAND; 1 papers
- CFHR4 (complement factor H related 4): score 0.30; GENOMICS_ENGLAND; 0 papers
- CFHR3 (complement factor H related 3): score 0.30; GENOMICS_ENGLAND; 0 papers
- CFHR5 (complement factor H related 5): score 0.30; GENOMICS_ENGLAND; 1 papers

UMLS: C0272242
